Organism: Mus musculus
Source: Mouse Genome Informatics, Mammalian Phenotype annotations of single-gene genotypes

Genes whose perturbation gives this phenotype (8):
- Bcl2l11 (BCL2 like 11): Bcl2l11<tm1.1Ast>/Bcl2l11<tm1.1Ast> PMID:26563351
- Eef1e1 (eukaryotic translation elongation factor 1 epsilon 1): Eef1e1<Gt(OST377244)Lex>/Eef1e1<+> PMID:15680327
- Klf13 (Kruppel-like transcription factor 13): Klf13<tm1Kren>/Klf13<tm1Kren> PMID:17442931
- Mlf1 (myeloid leukemia factor 1): Mlf1<tm1Swm>/Mlf1<tm1Swm> PMID:26563351
- Mtor (mechanistic target of rapamycin kinase): Mtor<tm1Lgm>/Mtor<tm1Lgm> PMID:21079150
- Ncoa3 (nuclear receptor coactivator 3): Ncoa3<tm1Jxu>/Ncoa3<tm1Jxu> PMID:16675958
- Steap3 (STEAP family member 3): Steap3<tm1.1Atel>/Steap3<tm1.1Atel> PMID:18617898
- Trp53 (transformation related protein 53): Trp53<tm1Tyj>/Trp53<tm1Tyj> PMID:23166633; Trp53<tm1Yjc>/Trp53<tm1Yjc> PMID:23166633

Phenotype: decreased splenocyte apoptosis
reduction in the number of spleen cells undergoing programmed cell death
Identifier: MP:0009341
Synonyms: decreased spleen cell apoptosis; reduced spleen cell apoptosis; reduced splenocyte apoptosis
Parent terms: is a decreased apoptosis; is a abnormal splenocyte apoptosis
